Organism: Xenopus tropicalis
Source: Alliance of Genome Resources disease annotations
Evidence codes: IEA electronic annotation

Associated genes (1):
- cnot1 (CCR4-NOT transcription complex subunit 1): implicated via orthology, IEA based on CNOT1 (Hsa), Not1 (Dme)

Disease: Vissers-Bodmer syndrome
A syndrome that is characterized by global developmental delay with variably impaired intellectual development, speech delay, motor delay, and behavioral abnormalities apparent from infancy and that has material basis in heterozygous mutation in the CNOT1 gene on chromosome 16q21.
Identifier: DOID:0081397
Synonyms: VIBOS
Parent terms: is a autosomal dominant disease; is a intellectual disability; is a syndrome; is a speech disorder
